Organism: Homo sapiens
Source: Harmonizome dataset DISEASES Text-mining Gene-Disease Association Evidence Scores
Set type: disease
Association: gene-disease associations from automated text-mining of biomedical literature
Measurement: association by text-mining

Genes (121):
- MCAT (malonyl-CoA-acyl carrier protein transacylase)
- ZFP62 (ZFP62 zinc finger protein)
- BRI3BP (BRI3 binding protein)
- SLC9A2 (solute carrier family 9 member A2)
- TLR2 (toll like receptor 2)
- FN1 (fibronectin 1)
- CORO2A (coronin 2A)
- SLC9A5 (solute carrier family 9 member A5)
- SLC9A9 (solute carrier family 9 member A9)
- HEMK1 (HemK methyltransferase 1, mitochondrial release factors N(5)-glutamine)
- PI3 (peptidase inhibitor 3)
- SUMF2 (sulfatase modifying factor 2)
- LRSAM1 (leucine rich repeat and sterile alpha motif containing 1)
- SLC9A6 (solute carrier family 9 member A6)
- PIK3C2A (phosphatidylinositol-4-phosphate 3-kinase catalytic subunit type 2 alpha)
- TLR4 (toll like receptor 4)
- SLC9A3 (solute carrier family 9 member A3)
- SLC9A1 (solute carrier family 9 member A1)
- BCL2L11 (BCL2 like 11)
- SLC5A4 (solute carrier family 5 member 4)
- PLG (plasminogen)
- GPR162 (G protein-coupled receptor 162)
- SLC12A1 (solute carrier family 12 member 1)
- KLHL17 (kelch like family member 17)
- LTB (lymphotoxin beta)
- AQP2 (aquaporin 2)
- ALPG (alkaline phosphatase, germ cell)
- ALPP (alkaline phosphatase, placental)
- ALPL (alkaline phosphatase, biomineralization associated)
- HSPD1 (heat shock protein family D (Hsp60) member 1)
- NANS (N-acetylneuraminate synthase)
- SCARF1 (scavenger receptor class F member 1)
- AQP1 (aquaporin 1 (Colton blood group))
- CLPB (ClpB family mitochondrial disaggregase)
- DSE (dermatan sulfate epimerase)
- LY96 (lymphocyte antigen 96)
- DSPP (dentin sialophosphoprotein)
- DNAH8 (dynein axonemal heavy chain 8)
- F3 (coagulation factor III, tissue factor)
- F2 (coagulation factor II, thrombin)
- ELN (elastin)
- ZNF79 (zinc finger protein 79)
- BET1 (Bet1 golgi vesicular membrane trafficking protein)
- TNF (tumor necrosis factor)
- TSPO (translocator protein)
- IDH3G (isocitrate dehydrogenase (NAD(+)) 3 non-catalytic subunit gamma)
- IDH3A (isocitrate dehydrogenase (NAD(+)) 3 catalytic subunit alpha)
- SRM (spermidine synthase)
- IDH3B (isocitrate dehydrogenase (NAD(+)) 3 non-catalytic subunit beta)
- MAP6 (microtubule associated protein 6)
- PTMS (parathymosin)
- STK3 (serine/threonine kinase 3)
- AFF2 (ALF transcription elongation factor 2)
- ALB (albumin)
- MB (myoglobin)
- KSR1 (kinase suppressor of ras 1)
- CRP (C-reactive protein)
- DSP (desmoplakin)
- IFNG (interferon gamma)
- MGAM (maltase-glucoamylase)
- ANGPTL3 (angiopoietin like 3)
- ST6GALNAC1 (ST6 N-acetylgalactosaminide alpha-2,6-sialyltransferase 1)
- STK26 (serine/threonine kinase 26)
- MAPK1 (mitogen-activated protein kinase 1)
- GOT1 (glutamic-oxaloacetic transaminase 1)
- GPANK1 (G-patch domain and ankyrin repeats 1)
- PDXP (pyridoxal phosphatase)
- GOT2 (glutamic-oxaloacetic transaminase 2)
- CCL2 (C-C motif chemokine ligand 2)
- CXCL10 (C-X-C motif chemokine ligand 10)
- AARS1 (alanyl-tRNA synthetase 1)
- IFI30 (IFI30 lysosomal thiol reductase)
- HLA-DRB4 (major histocompatibility complex, class II, DR beta 4)
- CLCA2 (chloride channel accessory 2)
- HSPE1 (heat shock protein family E (Hsp10) member 1)
- CDH5 (cadherin 5)
- ELL (elongation factor for RNA polymerase II)
- MFN1 (mitofusin 1)
- HLA-DRB5 (major histocompatibility complex, class II, DR beta 5)
- CD79A (CD79a molecule)
- OR6B2 (olfactory receptor family 6 subfamily B member 2)
- PON1 (paraoxonase 1)
- IL18BP (interleukin 18 binding protein)
- SEPTIN4 (septin 4)
- BCO1 (beta-carotene oxygenase 1)
- IL12RB1 (interleukin 12 receptor subunit beta 1)
- ACOT13 (acyl-CoA thioesterase 13)
- AZU1 (azurocidin 1)
- ANK1 (ankyrin 1)
- ENDOG (endonuclease G)
- HHAT (hedgehog acyltransferase)
- STAB2 (stabilin 2)
- ROM1 (retinal outer segment membrane protein 1)
- TIPARP (TCDD inducible poly(ADP-ribose) polymerase)
- CD4 (CD4 molecule)
- RPIA (ribose 5-phosphate isomerase A)
- MEGF6 (multiple EGF like domains 6)
- PHGDH (phosphoglycerate dehydrogenase)
- APOA4 (apolipoprotein A4)
- GZMA (granzyme A)
- IL10 (interleukin 10)
- HADH (hydroxyacyl-CoA dehydrogenase)
- CAV2 (caveolin 2)
- OR10K1 (olfactory receptor family 10 subfamily K member 1)
- AK6 (adenylate kinase 6)
- SARS1 (seryl-tRNA synthetase 1)
- NDUFS7 (NADH:ubiquinone oxidoreductase core subunit S7)
- AQP5 (aquaporin 5)
- FDPS (farnesyl diphosphate synthase)
- CSK (C-terminal Src kinase)
- HADHA (hydroxyacyl-CoA dehydrogenase trifunctional multienzyme complex subunit alpha)
- WNK1 (WNK lysine deficient protein kinase 1)
- ATP11A (ATPase phospholipid transporting 11A)
- CASP6 (caspase 6)
- FBXO17 (F-box protein 17)
- MYD88 (MYD88 innate immune signal transduction adaptor)
- EXTL3 (exostosin like glycosyltransferase 3)
- RALA (RAS like proto-oncogene A)
- NDUFS3 (NADH:ubiquinone oxidoreductase core subunit S3)
- CILK1 (ciliogenesis associated kinase 1)
- APOH (apolipoprotein H)

Gene list: leptospirosis
A primary bacterial infectious disease that involves systemic infection, has_material_basis_in Leptospira, which is transmitted_by contact with water, food, or soil containing urine from the infected animals. The infection has_symptom jaundice, has_symptom chills, has_symptom fever, has_symptom muscle pain, and has_symptom hepatomegaly. (Human Disease Ontology, DOID_2297)
